Decreased CD4-positive NK T Cell Number (MP:0013519)
Mus musculus, Enrichr library KOMP2 Mouse Phenotypes 2022

Set type: genes associated with a phenotype
Resource: https://www.mousephenotype.org/

Genes (9):
- Amelx (amelogenin, X-linked)
- Babam1 (BRISC and BRCA1 A complex member 1)
- Cd38 (CD38 antigen)
- Clpp (caseinolytic mitochondrial matrix peptidase proteolytic subunit)
- Cog6 (component of oligomeric golgi complex 6)
- Gmds (GDP-mannose 4, 6-dehydratase)
- Gpr83 (G protein-coupled receptor 83)
- Pdia6 (protein disulfide isomerase associated 6)
- Sik3 (SIK family kinase 3)
